microRNA set: Allergy
Species: Homo sapiens
Database: miEAA, MNDR precursor

microRNAs (7):
- hsa-mir-155
- hsa-mir-21
- hsa-mir-31
- hsa-mir-27b
- hsa-mir-126
- hsa-mir-210
- hsa-mir-22
